Organism: Homo sapiens
Source: Harmonizome dataset COMPARTMENTS Curated Protein Localization Evidence Scores 2025
Set type: cellular component
Association: protein-cellular component associations by integrating evidence from manual literature curation
Measurement: association by literature curation

Genes (152):
NEBL, SYNE1, TPM3, FLNB, CACNA1S, LMOD3, ACTA1, DST, TRIM63, SYNE2, MYOT, PYROXD1, ATP2A1, TNNC2, DES, PALLD, DNAJB4, NEB, DNAJB6, PARVB, LDB3, TNNT1, SIMC1, SCN5A, PDLIM1,
ANK1, SORBS2, PCNX4, FMNL3, TNNI2, TNNT3, ACTN2, CFL2, SYNPO2, ACTN1, TMOD1, TMOD4, MYO18B, MYL1, MYL7, RYR2, GGPS1, MYL2, MYL3, ATP2B4, NEXN, CSRP3, TNNT2, HABP4, SRI,
MYOM1, MYOM3, TPM1, TPM2, TPM4, PKN1, RTN2, HRC, ACTC1, KLHL41, MYH4, CALM3, CALM1, ADPRHL1, CAPN3, OBSL1, FKBP1B, SLC4A1, LOC112694756, CALM2, MYH7, MYH6, IGFN1, TTR, MYPN,
ASB2, KY, PPP1R12B, FKBP1A, PPP1R12A, MYZAP, BMP10, MYH3, MYH2, TMOD2, CSRP2, CSRP1, TMOD3, PRICKLE4, PVALEF, RYR1, MYH8, POLR2M, SMPX, PPP2R5A, STUB1, PDE4B, PSMA6, RYR3, ACTL8,
TNNI1, LRRC27, KLHL40, FHL2, FLNA, SYNC, DMD, BIN1, SCN3B, MYBPH, SLC8A1, ANKRD1, LMOD2, LMOD1, SYNPO, OBSCN, CASQ1, CASQ2, ACTN3, ACTN4, MYLK2, TCAP, SCN1A, LRRC10, KCNN2,
MYOZ2, MYOZ3, MYOZ1, MYBPC3, MYBPC2, MYBPC1, SYNPO2L, UNC13D, PDLIM4, PDLIM5, PDLIM7, PDLIM2, PDLIM3, CACNA1D, CACNA1C, NOL6, ABRA, ANK2, SCN8A, MYL4, ITGB1BP2, KCNE1, FHL5, ANK3, MYOM2,
NOS1AP, TNNI3

Gene set: Sarcomere
The repeating unit of a myofibril in a muscle cell, composed of an array of overlapping thick and thin filaments between two adjacent Z discs. (Gene Ontology, GO_0030017)
Link: http://amigo.geneontology.org/amigo/term/GO:0030017
